Organism: Homo sapiens
Source: Enrichr library Rare Diseases AutoRIF Gene Lists
Set type: genes associated with a disease
Resource: https://amp.pharm.mssm.edu/geneshot/

Genes (127):
- CRP (C-reactive protein)
- IL6 (interleukin 6)
- EPO (erythropoietin)
- RO60 (Ro60, Y RNA binding protein)
- CIC (capicua transcriptional repressor)
- MYD88 (MYD88 innate immune signal transduction adaptor)
- CXCL10 (C-X-C motif chemokine ligand 10)
- CD81 (CD81 molecule)
- CDA (cytidine deaminase)
- HLA-DRB1 (major histocompatibility complex, class II, DR beta 1)
- CD5 (CD5 molecule)
- HLA-B (major histocompatibility complex, class I, B)
- CD19 (CD19 molecule)
- IL10 (interleukin 10)
- HP (haptoglobin)
- PDCD1 (programmed cell death 1)
- STRA13
- VWF (von Willebrand factor)
- NODAL (nodal growth differentiation factor)
- CD4 (CD4 molecule)
- TNF (tumor necrosis factor)
- FCGR2B (Fc gamma receptor IIb)
- PTS (6-pyruvoyltetrahydropterin synthase)
- FASLG (Fas ligand)
- CXCR4 (C-X-C motif chemokine receptor 4)
- ABO (ABO, alpha 1-3-N-acetylgalactosaminyltransferase and alpha 1-3-galactosyltransferase)
- TLR9 (toll like receptor 9)
- TTR (transthyretin)
- PIGN (phosphatidylinositol glycan anchor biosynthesis class N)
- BOLL (boule RNA binding protein)
- C2 (complement C2)
- AGA (aspartylglucosaminidase)
- C4A (complement C4A (Chido/Rodgers blood group))
- IGKV3-20 (immunoglobulin kappa variable 3-20)
- SRC (SRC proto-oncogene, non-receptor tyrosine kinase)
- POLE (DNA polymerase epsilon, catalytic subunit)
- TSLP (thymic stromal lymphopoietin)
- BCL6 (BCL6 transcription repressor)
- CD80 (CD80 molecule)
- GPT (glutamic--pyruvic transaminase)
- ACR (acrosin)
- C1R (complement C1r)
- CAD (carbamoyl-phosphate synthetase 2, aspartate transcarbamylase, and dihydroorotase)
- MARCO (macrophage receptor with collagenous structure)
- CHAD (chondroadherin)
- C9 (complement C9)
- BCL2 (BCL2 apoptosis regulator)
- C3 (complement C3)
- CD14 (CD14 molecule)
- MAL (mal, T cell differentiation protein (MAL blood group))
- KY (kyphoscoliosis peptidase)
- MAG (myelin associated glycoprotein)
- CRYGN (crystallin gamma N)
- CCL2 (C-C motif chemokine ligand 2)
- IL21 (interleukin 21)
- IGHV1-69 (immunoglobulin heavy variable 1-69)
- CGN (cingulin)
- CD27 (CD27 molecule)
- CXCL9 (C-X-C motif chemokine ligand 9)
- CAST (calpastatin)
- BAD (BCL2 associated agonist of cell death)
- F3 (coagulation factor III, tissue factor)
- MPL (MPL proto-oncogene, thrombopoietin receptor)
- MALL (mal, T cell differentiation protein like)
- SSB (small RNA binding exonuclease protection factor La)
- INS (insulin)
- AFP (alpha fetoprotein)
- CD34 (CD34 molecule)
- NOTCH4 (notch receptor 4)
- GPI (glucose-6-phosphate isomerase)
- C4B (complement C4B (Chido/Rodgers blood group))
- RAN (RAN, member RAS oncogene family)
- BCR (BCR activator of RhoGEF and GTPase)
- C1S (complement C1s)
- TLR2 (toll like receptor 2)
- ACE (angiotensin I converting enzyme)
- CXCR5 (C-X-C motif chemokine receptor 5)
- TTPA (alpha tocopherol transfer protein)
- TGFB1 (transforming growth factor beta 1)
- POR (cytochrome p450 oxidoreductase)
- REN (renin)
- EGFR (epidermal growth factor receptor)
- PIP (prolactin induced protein)
- ICAM1 (intercellular adhesion molecule 1)
- FOXP3 (forkhead box P3)
- ALB (albumin)
- LEPR (leptin receptor)
- SLC28A2 (solute carrier family 28 member 2)
- ITCH (itchy E3 ubiquitin protein ligase)
- SERPING1 (serpin family G member 1)
- HLA-DQB1 (major histocompatibility complex, class II, DQ beta 1)
- F2 (coagulation factor II, thrombin)
- NT5C2 (5'-nucleotidase, cytosolic II)
- CD40 (CD40 molecule)
- LIPA (lipase A, lysosomal acid type)
- CXCL13 (C-X-C motif chemokine ligand 13)
- TG (thyroglobulin)
- C5 (complement C5)
- C6 (complement C6)
- MALT1 (MALT1 paracaspase)
- MYC (MYC proto-oncogene, bHLH transcription factor)
- LAT (linker for activation of T cells)
- CD86 (CD86 molecule)
- CD68 (CD68 molecule)
- CXCL11 (C-X-C motif chemokine ligand 11)
- CD79A (CD79a molecule)
- PRKN (parkin RBR E3 ubiquitin protein ligase)
- DR1 (down-regulator of transcription 1)
- KIT (KIT proto-oncogene, receptor tyrosine kinase)
- SRI (sorcin)
- ABCB1 (ATP binding cassette subfamily B member 1)
- CXCR3 (C-X-C motif chemokine receptor 3)
- CD38 (CD38 molecule)
- PCNA (proliferating cell nuclear antigen)
- CD7 (CD7 molecule)
- MPO (myeloperoxidase)
- APOB (apolipoprotein B)
- SLC29A1 (solute carrier family 29 member 1 (Augustine blood group))
- TNFSF13B (TNF superfamily member 13b)
- AHR (aryl hydrocarbon receptor)
- LDLR (low density lipoprotein receptor)
- FCGR3A (Fc gamma receptor IIIa)
- CR1 (complement C3b/C4b receptor 1 (Knops blood group))
- FAS (Fas cell surface death receptor)
- HLA-A (major histocompatibility complex, class I, A)
- DELEC1 (deleted in esophageal cancer 1)
- GAN (gigaxonin)

Set: Cryoglobulinemia
